Organism: Rattus norvegicus
Source: Gene Ontology annotations
Aspect: biological process
Evidence codes: ISO sequence orthology

Genes annotated directly (1):
- Nos1: involved in, ISO

Further genes annotated to more specific terms (1):
- Gucy1a1 (guanylate cyclase 1 soluble subunit alpha 1)

GO term: synaptic signaling by nitric oxide
Cell-cell signaling to or from a synapse, mediated by nitric oxide.
Identifier: GO:0099163
Parent terms: is a synaptic signaling
Child terms with annotated genes: trans-synaptic signaling by nitric oxide (1)
